regulation of mitochondrial transcription
Bos taurus, Gene Ontology annotations

Any process that modulates the frequency, rate or extent of transcription occurring in the mitochondrion.

Identifier: GO:1903108
Synonyms: regulation of transcription from mitochondrial promoter
Parent terms: is a regulation of DNA-templated transcription; is a regulation of mitochondrial gene expression
Regulates: regulates mitochondrial transcription
Child terms with annotated genes: positive regulation of mitochondrial transcription (2)
Aspect: biological process
Evidence codes: IEA electronic annotation

Genes annotated directly (2):
- KANSL3 (KAT8 regulatory NSL complex subunit 3): involved in, IEA
- KAT8 (lysine acetyltransferase 8): involved in, IEA

Further genes annotated to more specific terms (2):
SIRT3 TEFM
